factor XIII deficiency
Rattus norvegicus, Rat Genome Database disease ontology annotations

A blood coagulation disease that is characterized by easy bleeding, has symptom prolonged umbilical cord bleeding, epistaxis, bleeding of the gums, menorrhagia, recurrent miscarriages, abnormal scar formation and wound healing, and hemarthrosis, and has material basis in autosomal recessive inheritance of mutation of the F13A1 or F13B gene, which encodes Factor XIII, formally known as fibrin stabilizing factor.

Identifier: DOID:2211
Synonyms: F13B-RELATED CONDITION; Factor XIII Deficiencies; factor XIII deficiency disease; hereditary factor XIII deficiency disease; Laki-Lorand factor deficiency
Parent terms: is a autosomal recessive disease; is a hemorrhagic disease; is a Inherited Blood Coagulation Disease; is a Coagulation Protein Disorders
Child terms with annotated genes: Factor XIII, A Subunit, Deficiency Of (1); Factor XIII, B Subunit, Deficiency Of (1)
Evidence codes: ISO sequence orthology; ISS sequence or structural similarity

Genes annotated directly (3):
- F13a1 (coagulation factor XIII A1 chain): ISO from ClinVar PMID:10877543; ISO from CTD PMID:1644910; ISO PMID:19438481; 5 more
- F13b (coagulation factor XIII B chain): ISO from ClinVar PMID:22353194; ISO from CTD PMID:2334637
- Lman1 (lectin, mannose-binding, 1): ISO PMID:9546392
